GO term: Cdc73/Paf1 complex
Species: Arabidopsis thaliana
Database: Gene Ontology annotations
Description: A multiprotein complex that associates with RNA polymerase II and general RNA polymerase II transcription factor complexes and may be involved in both transcriptional initiation and elongation. In Saccharomyces the complex contains Paf1p, Cdc73p, Ctr9p, Rtf1p, and Leo1p.
Identifier: GO:0016593
Synonyms: Paf1 complex; Paf1p complex
Parent terms: is a transcription elongation factor complex; part of RNA polymerase II, holoenzyme
Aspect: cellular component
Evidence codes: IBA biological aspect of ancestor; IDA direct assay; IEA electronic annotation

Genes annotated directly (7):
- ELF7 (hydroxyproline-rich glycoprotein family protein): part of, IDA PMID:20363855; IEA; IBA
- ELF8 (binding protein): part of, IDA PMID:20363855; IBA
- NERD (GW repeat- and PHD finger-containing protein NERD): part of, IBA
- PHP (PLANT HOMOLOGOUS TO PARAFIBROMIN): part of, IDA PMID:20363855; IEA; IBA
- VIP3 (Transducin/WD40 repeat-like superfamily protein): part of, IDA PMID:20363855; IBA
- VIP4 (leo1-like family protein): part of, IDA PMID:20363855; IEA; IBA
- VIP5 (plus-3 domain-containing protein): part of, IDA PMID:20363855; IBA
